Disease: intellectual developmental disorder, autosomal recessive 54
Species: Homo sapiens
Database: GenCC gene-disease validity submissions
Identifier: MONDO:0014876

Genes (1):
- TNIK (TRAF2 and NCK interacting kinase): limited (autosomal recessive, Ambry Genetics); limited (autosomal recessive, Illumina) PMID:23035106 PMID:27106596; limited (unknown, Labcorp Genetics (formerly Invitae)) PMID:23035106 PMID:25753355; moderate (autosomal recessive, PanelApp Australia) PMID:23035106 PMID:27106596
